abnormal otic capsule morphology
Mus musculus (genes given as human orthologs), Harmonizome dataset MPO Gene-Phenotype Associations

any structural anomaly of the cartilage or bony capsule surrounding the inner ear mechanism (Mammalian Phenotype Ontology, MP_0000039)

Link: http://www.informatics.jax.org/searches/Phat.cgi?id=MP:0000039
Set type: phenotype
Association: gene-phenotype associations from phenotyping studies of knockout mice
Measurement: association by various assays depending on phenotype

Genes (16):
- TBX1 (T-box transcription factor 1)
- GLI3 (GLI family zinc finger 3)
- HOXA2 (homeobox A2)
- PHEX (phosphate regulating endopeptidase X-linked)
- MAFB (MAF bZIP transcription factor B)
- SIX1 (SIX homeobox 1)
- DLX5 (distal-less homeobox 5)
- DUSP6 (dual specificity phosphatase 6)
- HOXA1 (homeobox A1)
- PRRX1 (paired related homeobox 1)
- FGFR2 (fibroblast growth factor receptor 2)
- CHRD (chordin)
- IGF1 (insulin like growth factor 1)
- GBX2 (gastrulation brain homeobox 2)
- FGF10 (fibroblast growth factor 10)
- TNFRSF11B (TNF receptor superfamily member 11b)
